GO term: hormone secretion
Species: Gallus gallus
Database: Gene Ontology annotations
Description: The regulated release of hormones, substances with a specific regulatory effect on a particular organ or group of cells.
Identifier: GO:0046879
Parent terms: is a hormone transport; is a signal release
Child terms with annotated genes: histamine secretion involved in inflammatory response (1); peptide hormone secretion (22); gonadotropin secretion (3); steroid hormone secretion (6)
Aspect: biological process
Evidence codes: IBA biological aspect of ancestor; IEA electronic annotation

Genes annotated directly (2):
- FFAR4 (free fatty acid receptor 4): involved in, IBA
- STX1A (syntaxin 1A): involved in, IEA

Further genes annotated to more specific terms (29):
- FSHR (follicle stimulating hormone receptor)
- RAB11FIP2 (RAB11 family interacting protein 2)
- EDN3 (endothelin 3)
- EXOC3L1 (exocyst complex component 3 like 1)
- FAM129B (family with sequence similarity 129 member B)
- SLC30A8 (solute carrier family 30 member 8)
- PARK7 (Parkinsonism associated deglycase)
- FAM3B (family with sequence similarity 3 member B)
- SNX19 (sorting nexin 19)
- SLC18A2 (solute carrier family 18 member A2)
- GNRH1 (gonadotropin releasing hormone 1)
- FSHB (follicle stimulating hormone beta subunit)
- TGFB1 (transforming growth factor beta 1)
- HNF1B (HNF1 homeobox B)
- SELENOT (selenoprotein T)
- TBX3 (T-box transcription factor 3)
- HNF1A (HNF1 homeobox A)
- KCNQ1 (potassium voltage-gated channel subfamily Q member 1)
- WNK4 (WNK lysine deficient protein kinase 4)
- NR3C1 (nuclear receptor subfamily 3 group C member 1)
- INHBA (inhibin beta A subunit)
- ADCYAP1 (adenylate cyclase activating polypeptide 1)
- MAFA (MAF bZIP transcription factor A)
- CPLX3 (complexin 3)
- CPLX1 (complexin 1)
- RAB3A (RAB3A, member RAS oncogene family)
- FZD4 (frizzled class receptor 4)
- VIP (vasoactive intestinal peptide)
- PTPRN (protein tyrosine phosphatase, receptor type N)
